# DEXAMETHASONE ACETATE

Organism: Homo sapiens
Source: Probes & Drugs

Targets (8):
- ANXA1 (annexin A1): agonist
- CNR1 (cannabinoid receptor 1): cellular pActivity 4.7
- HIF1A (hypoxia inducible factor 1 subunit alpha): biochemical pActivity 8.1
- NOS2 (nitric oxide synthase 2): negative modulator
- NR0B1 (nuclear receptor subfamily 0 group B member 1): stimulator
- NR1I2 (nuclear receptor subfamily 1 group I member 2): agonist; cellular pActivity 5.35
- NR3C1 (nuclear receptor subfamily 3 group C member 1): agonist; biochemical pActivity 7.85; drug target
- TBXA2R (thromboxane A2 receptor): biochemical pActivity 4.8
